Apoptosis suppressors, FerrDb: gene and evidence
Organism: Homo sapiens
Each line gives the evidence, then the gene.

GOBP: negative regulation of apoptotic process [PDE3A inhibits Apoptosis; go] -> PDE3A
GOBP: negative regulation of apoptotic process [AZU1 inhibits Apoptosis; go] -> AZU1
GOBP: negative regulation of apoptotic process [KDR inhibits Apoptosis; go] -> KDR
GOBP: negative regulation of apoptotic process [CBLC inhibits Apoptosis; go] -> CBLC
GOBP: negative regulation of apoptotic process [SLC40A1 inhibits Apoptosis; go] -> SLC40A1
GOBP: negative regulation of apoptotic process [FLT4 inhibits Apoptosis; go] -> FLT4
GOBP: negative regulation of apoptotic process [PRKAA2 inhibits Apoptosis; go] -> PRKAA2
